# GOBP_POSITIVE_REGULATION_OF_CORTICOTROPIN_SECRETION

Organism: Mus musculus
Source: MSigDB 2026.2.Mm, GO biological process

positive regulation of corticotropin secretion

Members (10):
Apln, Crh, Crhr1, Crhr2, Ecrg4, Ghrl, Lif, Pex5l, Rab8b, Ucn

Exact source: GO:0051461
